Proteins Involved in Antiphospholipid Syndrome
Homo sapiens, Enrichr library Elsevier Pathway Collection

Set type: genes taking part in a curated pathway
Resource: http://www.transgene.ru/disease-pathways/

Genes (18):
- F2RL1 (F2R like trypsin receptor 1)
- ANXA2 (annexin A2)
- ABCA1 (ATP binding cassette subfamily A member 1)
- APOH (apolipoprotein H)
- ADAMTS13 (ADAM metallopeptidase with thrombospondin type 1 motif 13)
- SERPINE1 (serpin family E member 1)
- MAPK14 (mitogen-activated protein kinase 14)
- JUN (Jun proto-oncogene, AP-1 transcription factor subunit)
- F3 (coagulation factor III, tissue factor)
- F2 (coagulation factor II, thrombin)
- SERPINC1 (serpin family C member 1)
- ANXA5 (annexin A5)
- TNFSF13B (TNF superfamily member 13b)
- TICAM1 (TIR domain containing adaptor molecule 1)
- PLAT (plasminogen activator, tissue type)
- TNF (tumor necrosis factor)
- EDN1 (endothelin 1)
- TLR4 (toll like receptor 4)
